Presomitic mesoderm(PSM) cell, Presomitic mesoderm
Homo sapiens, CellMarker 2.0

Cell Ontology: CL:0011007
Papers: In vitro characterization of the human segmentation clock. Nature 2020 (PMID 31915384)
Tissue: Presomitic mesoderm
Condition: normal

Marker genes (1):
- FOXC1 (forkhead box C1): experiment (PMID 31915384)
